# hypermethioninemia

Organism: Xenopus tropicalis
Source: Alliance of Genome Resources disease annotations
Evidence codes: IEA electronic annotation

An amino acid metabolic disorder that involves an excess of the amino acid methionine, in the blood. This condition can occur when methionine is not broken down properly in the body.

Associated genes (1):
- mat1a (methionine adenosyltransferase I, alpha): implicated via orthology, IEA based on MAT1A (Hsa)

Further genes annotated to more specific terms (3):
- adk (adenosine kinase)
- ahcy (adenosylhomocysteinase)
- gnmt (glycine N-methyltransferase)

Identifier: DOID:0050544
Synonyms: deficiency of methionine adenosyltransferase; Hepatic Methionine Adenosyltransferase Deficiency; Hypermethioninemia, Isolated Persistent; MAT1A-RELATED CONDITION; MAT DEFICIENCY; MAT I/III DEFICIENCY
Parent terms: is a amino acid metabolic disorder
Child terms with annotated genes: glycine N-methyltransferase deficiency (1); hypermethioninemia due to adenosine kinase deficiency (1); hypermethioninemia with deficiency of S-adenosylhomocysteine hydrolase (1)
